# Cell line expression cluster 25: Non-specific - Ribosome

Organism: Homo sapiens
Source: Human Protein Atlas

Genes (130):
- ABRAXAS1 (abraxas 1, BRCA1 A complex subunit)
- ATP5MG (ATP synthase membrane subunit g)
- BBC3 (BCL2 binding component 3)
- BORCS8-MEF2B (BORCS8-MEF2B readthrough)
- BTF3 (basic transcription factor 3)
- CAMLG (calcium modulating ligand)
- CCNB1IP1 (cyclin B1 interacting protein 1)
- CCNG1 (cyclin G1)
- CIRBP (cold inducible RNA binding protein)
- COX7A2L (cytochrome c oxidase subunit 7A2 like)
- DPH5 (diphthamide biosynthesis 5)
- DRAM2 (DNA damage regulated autophagy modulator 2)
- DYM (dymeclin)
- EEF1A1 (eukaryotic translation elongation factor 1 alpha 1)
- EEF1B2 (eukaryotic translation elongation factor 1 beta 2)
- EEF1G (eukaryotic translation elongation factor 1 gamma)
- EEF2 (eukaryotic translation elongation factor 2)
- EIF2D (eukaryotic translation initiation factor 2D)
- EIF3D (eukaryotic translation initiation factor 3 subunit D)
- EIF3E (eukaryotic translation initiation factor 3 subunit E)
- EIF3F (eukaryotic translation initiation factor 3 subunit F)
- EIF3L (eukaryotic translation initiation factor 3 subunit L)
- EIF4B (eukaryotic translation initiation factor 4B)
- FAU (FAU ubiquitin like and ribosomal protein S30 fusion)
- HIGD2A (HIG1 hypoxia inducible domain family member 2A)
- HNRNPA1 (heterogeneous nuclear ribonucleoprotein A1)
- IGBP1 (immunoglobulin binding protein 1)
- IMPDH2 (inosine monophosphate dehydrogenase 2)
- LETMD1 (LETM1 domain containing 1)
- LTA4H (leukotriene A4 hydrolase)
- MCMDC2 (minichromosome maintenance domain containing 2)
- MPST (mercaptopyruvate sulfurtransferase)
- NACA (nascent polypeptide associated complex subunit alpha)
- NAP1L1 (nucleosome assembly protein 1 like 1)
- NOA1 (nitric oxide associated 1)
- NOP53 (NOP53 ribosome biogenesis factor)
- PFDN5 (prefoldin subunit 5)
- PNRC1 (proline rich nuclear receptor coactivator 1)
- POLR1E (RNA polymerase I subunit E)
- QARS1 (glutaminyl-tRNA synthetase 1)
- RACK1 (receptor for activated C kinase 1)
- RPL10 (ribosomal protein L10)
- RPL10A (ribosomal protein L10a)
- RPL11 (ribosomal protein L11)
- RPL12 (ribosomal protein L12)
- RPL13 (ribosomal protein L13)
- RPL13A (ribosomal protein L13a)
- RPL14 (ribosomal protein L14)
- RPL15 (ribosomal protein L15)
- RPL17 (ribosomal protein L17)
- RPL18 (ribosomal protein L18)
- RPL18A (ribosomal protein L18a)
- RPL21 (ribosomal protein L21)
- RPL22 (ribosomal protein L22)
- RPL23 (ribosomal protein L23)
- RPL23A (ribosomal protein L23a)
- RPL24 (ribosomal protein L24)
- RPL26 (ribosomal protein L26)
- RPL27 (ribosomal protein L27)
- RPL27A (ribosomal protein L27a)
- RPL28 (ribosomal protein L28)
- RPL29 (ribosomal protein L29)
- RPL3 (ribosomal protein L3)
- RPL30 (ribosomal protein L30)
- RPL31 (ribosomal protein L31)
- RPL32 (ribosomal protein L32)
- RPL34 (ribosomal protein L34)
- RPL35 (ribosomal protein L35)
- RPL35A (ribosomal protein L35a)
- RPL36 (ribosomal protein L36)
- RPL36A (ribosomal protein L36a)
- RPL36A-HNRNPH2 (RPL36A-HNRNPH2 readthrough)
- RPL37 (ribosomal protein L37)
- RPL37A (ribosomal protein L37a)
- RPL38 (ribosomal protein L38)
- RPL39 (ribosomal protein L39)
- RPL4 (ribosomal protein L4)
- RPL41 (ribosomal protein L41)
- RPL5 (ribosomal protein L5)
- RPL6 (ribosomal protein L6)
- RPL7 (ribosomal protein L7)
- RPL7A (ribosomal protein L7a)
- RPL9 (ribosomal protein L9)
- RPLP0 (ribosomal protein lateral stalk subunit P0)
- RPLP1 (ribosomal protein lateral stalk subunit P1)
- RPLP2 (ribosomal protein lateral stalk subunit P2)
- RPS10 (ribosomal protein S10)
- RPS11 (ribosomal protein S11)
- RPS12 (ribosomal protein S12)
- RPS13 (ribosomal protein S13)
- RPS14 (ribosomal protein S14)
- RPS15 (ribosomal protein S15)
- RPS15A (ribosomal protein S15a)
- RPS16 (ribosomal protein S16)
- RPS17 (ribosomal protein S17)
- RPS18 (ribosomal protein S18)
- RPS19 (ribosomal protein S19)
- RPS2 (ribosomal protein S2)
- RPS20 (ribosomal protein S20)
- RPS21 (ribosomal protein S21)
- RPS23 (ribosomal protein S23)
- RPS24 (ribosomal protein S24)
- RPS25 (ribosomal protein S25)
- RPS26 (ribosomal protein S26)
- RPS27 (ribosomal protein S27)
- RPS27A (ribosomal protein S27a)
- RPS28 (ribosomal protein S28)
- RPS29 (ribosomal protein S29)
- RPS3 (ribosomal protein S3)
- RPS3A (ribosomal protein S3A)
- RPS4X (ribosomal protein S4 X-linked)
- RPS4Y1 (ribosomal protein S4 Y-linked 1)
- RPS5 (ribosomal protein S5)
- RPS6 (ribosomal protein S6)
- RPS7 (ribosomal protein S7)
- RPS8 (ribosomal protein S8)
- RPS9 (ribosomal protein S9)
- RPSA (ribosomal protein SA)
- RPSA2 (ribosomal protein SA 2)
- RSL24D1 (ribosomal L24 domain containing 1)
- SLC25A6 (solute carrier family 25 member 6)
- SMDT1 (single-pass membrane protein with aspartate rich tail 1)
- SNRPD1 (small nuclear ribonucleoprotein D1 polypeptide)
- SYF2 (SYF2 pre-mRNA splicing factor)
- THG1L (tRNA-histidine guanylyltransferase 1 like)
- TMEM18 (transmembrane protein 18)
- TPT1 (tumor protein, translationally-controlled 1)
- UBA52 (ubiquitin A-52 residue ribosomal protein fusion product 1)
- YBEY (ybeY metalloendoribonuclease)
- ZNF581 (zinc finger protein 581)
